# Blood Vessels

Organism: Mus musculus
Source: miEAA, miRWalk Organs mature

microRNAs (3):
mmu-miR-100-3p, mmu-miR-100-5p, mmu-miR-126a-3p
